Relations of Homo sapiens TMEM156 in curated interaction databases, through Pathway Commons

TMEM156 interacts with NR3C1 (BioGRID) [PMID 31182584].